Organism: Drosophila melanogaster
Source: Alliance of Genome Resources disease annotations
Evidence codes: IEA electronic annotation

Associated genes (3):
- puml (pummelig): implicated via orthology, IEA based on ABHD5 (Hsa)
- ldd (lipid droplet defective): implicated via orthology, IEA based on ABCA12 (Hsa)
- Tg (Transglutaminase): implicated via orthology, IEA based on TGM1 (Hsa), Tgm1 (Mmu)

Disease: autosomal recessive congenital ichthyosis 1
An autosomal recessive congenital ichthyosis that is characterized by lamellar ichthyosis, ectropion, eclabium and hyperkeratosis that has material basis in homozygous or compound heterozygous mutation in the TGM1 gene on chromosome 14q11.2.
Identifier: DOID:0060656
Synonyms: ARCI1; AUTOSOMAL RECESSIVE CONGENITAL ICHTHYOSIS TYPE 1; bathing suit ichthyosis; collodion baby syndrome; collodion baby syndromes; collodion fetus
Parent terms: is a autosomal recessive congenital ichthyosis
